Relations of Homo sapiens AMFR in curated interaction databases, through Pathway Commons

AMFR interacts with ADCK2 (IntAct/BioGRID) [PMID 32707033]; ADRA1D (IntAct/BioGRID) [PMID 18468998]; ADRB2 (BioGRID) [PMID 23798571]; AGRN (BioGRID) [PMID 29872149]; AIFM1 (BioGRID) [PMID 21343306]; APLNR (BioGRID) [PMID 33961781]; APMAP (BioGRID) [PMID 32614325]; ASB14 (BioGRID) [PMID 33961781]; ATG9A (IntAct/BioGRID) [PMID 28514442]; ATL1 (BioGRID) [PMID 32916628]; ATP2A2 (BioGRID) [PMID 21343306]; ATXN3 (BioGRID) [PMID 19661182]; AUP1 (BioGRID) [PMID 23223569, 32614325]; BAG6 (BioGRID) [PMID 21636303, 23246001, 24424410, 26424800, 27387505, 32614325]; BRI3BP (IntAct/BioGRID) [PMID 22119785]; C9orf78 (BioGRID) [PMID 35241646]; CALM1 (BioGRID) [PMID 30230921]; CALM2 (BioGRID) [PMID 30230921]; CALM3 (BioGRID) [PMID 30230921]; CANX (BioGRID) [PMID 21343306]; CCDC47 (BioGRID) [PMID 21343306, 35271311]; CCL1 (BioGRID) [PMID 34407391]; CD3D (IntAct/DIP/BioGRID) [PMID 16407162, 17872946]; CD82 (BioGRID) [PMID 18037895, 32555380]; CFTR (IntAct/BioGRID) [PMID 18216283, 19828134, 26618866].
AMFR interacts with CIDEC (BioGRID) [PMID 28656280]; CLN6 (BioGRID) [PMID 32614325]; CNGA4 (BioGRID) [PMID 33961781]; COPE (BioGRID) [PMID 32614325]; CRMP1 (IntAct/BioGRID) [PMID 21900206]; CSE1L (BioGRID) [PMID 21343306]; CTNNB1 (BioGRID) [PMID 31073040]; CYP19A1 (BioGRID) [PMID 33961781]; CYP2E1 (BioGRID) [PMID 21209460]; CYP3A4 (BioGRID) [PMID 19103148, 21209460, 22101235, 25451919]; DERL1 (BioGRID) [PMID 16186510, 17872946, 18216283, 21832065, 32614325]; DERL2 (IntAct/BioGRID) [PMID 18216283, 21832065, 22119785, 23867461, 26424800]; DERL3 (BioGRID) [PMID 18216283]; DGAT2 (IntAct/BioGRID) [PMID 24820123]; DGKE (BioGRID) [PMID 32614325]; DHCR24 (BioGRID) [PMID 32614325]; DHFR (BioGRID) [PMID 24810856]; DNAH12 (BioGRID) [PMID 33961781]; DUSP1 (BioGRID) [PMID 31061093]; EDEM1 (BioGRID) [PMID 32423001]; EEF1A1 (BioGRID) [PMID 21343306]; ELAVL1 (BioGRID) [PMID 19322201]; ENTREP3 (IntAct/BioGRID) [PMID 28514442]; ERLIN1 (IntAct/BioGRID) [PMID 21343306, 22119785, 32614325]; ERLIN2 (IntAct/BioGRID) [PMID 17502376, 21343306, 22119785, 24217618].
AMFR interacts with FADS2 (BioGRID) [PMID 32614325]; FAF1 (IntAct/BioGRID) [PMID 18775313]; FAF2 (IntAct/BioGRID) [PMID 18775313, 18835813, 21636303, 22119785, 23665563, 26424800 and 2 more]; FPR1 (BioGRID) [PMID 33961781]; GET4 (BioGRID) [PMID 21636303, 24424410]; GLG1 (BioGRID) [PMID 32614325]; GLRA2 (IntAct/BioGRID) [PMID 28514442]; GPI (BioGRID/HPRD) [PMID 16563432, 24810856]; GPR182 (BioGRID) [PMID 33961781]; GPR45 (BioGRID) [PMID 33961781]; GPR55 (BioGRID) [PMID 33961781]; HAX1 (BioGRID) [PMID 21343306]; HERPUD1 (IntAct/DIP/BioGRID) [PMID 17310145, 19223579, 21636303, 21965653, 24366945, 24496447 and 2 more]; HMGCR (IntAct/BioGRID) [PMID 16168377, 21343306, 32614325]; HS2ST1 (BioGRID) [PMID 32614325]; HSD17B3 (IntAct/BioGRID) [PMID 28514442]; HSP90B1 (BioGRID) [PMID 21343306]; HSPA1L (BioGRID) [PMID 28759037]; HSPA4 (BioGRID) [PMID 21343306]; HSPA5 (BioGRID) [PMID 21343306, 25301734, 26119938]; HSPD1 (BioGRID) [PMID 17681147]; HTR3E (IntAct/BioGRID) [PMID 26186194, 28514442]; HTT (BioGRID) [PMID 20126661]; ICOSLG (BioGRID) [PMID 33961781]; INSIG1 (IntAct/BioGRID) [PMID 16168377, 17043353, 19815544, 21343306, 22143767, 30733434].
AMFR interacts with INSIG2 (BioGRID) [PMID 19815544, 30733434]; ITPR1 (BioGRID) [PMID 17502376]; KCNA2 (BioGRID) [PMID 33961781]; KCNA6 (BioGRID) [PMID 33961781]; KCNC4 (IntAct/BioGRID) [PMID 28514442, 33961781]; KDELR3 (BioGRID) [PMID 31949145]; KPNB1 (BioGRID) [PMID 21832065]; LMBR1L (BioGRID) [PMID 31073040]; LNPK (BioGRID) [PMID 27387505]; LPCAT1 (BioGRID) [PMID 32614325]; MAVS (BioGRID) [PMID 24285545]; MDC1 (BioGRID) [PMID 22990118]; MFSD4A (BioGRID) [PMID 33961781]; MGRN1 (BioGRID) [PMID 26743086, 30230921]; MS4A15 (BioGRID) [PMID 33961781]; MYH10 (IntAct/BioGRID) [PMID 22119785]; MYH9 (IntAct/BioGRID) [PMID 22119785]; NPC1 (BioGRID) [PMID 33144569]; NPLOC4 (BioGRID) [PMID 21636303, 32614325]; NTRK1 (BioGRID) [PMID 25921289]; OR10H1 (BioGRID) [PMID 33961781]; OR4N2 (BioGRID) [PMID 33961781]; OS9 (BioGRID) [PMID 26424800, 27387505]; OSBPL8 (IntAct/BioGRID) [PMID 22119785, 32614325]; PDIA2 (BioGRID) [PMID 19864457].
AMFR interacts with PGRMC1 (BioGRID) [PMID 32614325]; PIGH (BioGRID) [PMID 33961781]; PINK1 (BioGRID) [PMID 31300519]; PMP22 (BioGRID) [PMID 25385046]; PPP1R13L (BioGRID) [PMID 35121659]; PREB (BioGRID) [PMID 32614325]; PRKCA (BioGRID) [PMID 34407391]; PRNP (BioGRID) [PMID 28759037]; PSMA1 (IntAct/BioGRID) [PMID 22119785]; PSMA2 (IntAct/BioGRID) [PMID 22119785]; PSMA3 (IntAct/BioGRID) [PMID 22119785]; PSMA4 (IntAct/BioGRID) [PMID 22119785]; PSMA5 (IntAct/BioGRID) [PMID 22119785]; PSMA6 (IntAct/BioGRID) [PMID 22119785]; PSMA7 (IntAct/BioGRID) [PMID 22119785]; PSMB1 (IntAct/BioGRID) [PMID 22119785]; PSMB2 (IntAct/BioGRID) [PMID 22119785, 32614325]; PSMB3 (IntAct/BioGRID) [PMID 22119785]; PSMB4 (IntAct/BioGRID) [PMID 22119785]; PSMB5 (IntAct/BioGRID) [PMID 22119785]; PSMB6 (IntAct/BioGRID) [PMID 22119785]; PSMB7 (IntAct/BioGRID) [PMID 22119785]; PSMC2 (IntAct/BioGRID) [PMID 22119785]; PSMD14 (IntAct/BioGRID) [PMID 22119785]; PSMD3 (IntAct/BioGRID) [PMID 22119785].
AMFR interacts with PSMD6 (IntAct/BioGRID) [PMID 22119785]; PSME4 (IntAct/BioGRID) [PMID 22119785]; PTDSS2 (BioGRID) [PMID 32614325]; PTPRA (BioGRID) [PMID 28675297]; PTPRH (BioGRID) [PMID 28675297]; PTPRM (BioGRID) [PMID 28675297]; RHOT1 (BioGRID) [PMID 21343306]; RNF170 (BioGRID) [PMID 32614325]; RNF185 (BioGRID) [PMID 32738194, 33961781, 35961308]; RNF4 (BioGRID) [PMID 29180619]; RNF5 (BioGRID) [PMID 18216283, 35961308]; RPL5 (BioGRID) [PMID 17681147]; RPS27A (DIP/BioGRID) [PMID 16407162, 23123110, 32614325]; SARAF (BioGRID) [PMID 18502753]; SCD (BioGRID) [PMID 32614325]; SCN1B (BioGRID) [PMID 33961781]; SDC3 (BioGRID) [PMID 28675297]; SEC61B (BioGRID) [PMID 21343306]; SEL1L (BioGRID) [PMID 26424800]; SELENOS (BioGRID) [PMID 17872946, 21832065]; SEPTIN2 (BioGRID) [PMID 32614325]; SERINC5 (BioGRID) [PMID 35474067]; SHISAL1 (BioGRID) [PMID 33961781]; SLC13A2 (IntAct/BioGRID) [PMID 28514442]; SLC15A3 (IntAct/BioGRID) [PMID 30833792].
AMFR interacts with SLC17A2 (IntAct/BioGRID) [PMID 28514442, 33961781]; SLC30A6 (BioGRID) [PMID 32614325]; SLC45A2 (IntAct/BioGRID) [PMID 28514442]; SLC6A5 (BioGRID) [PMID 33961781]; SOAT2 (BioGRID) [PMID 28604676]; SOD1 (BioGRID) [PMID 19661182]; SPCS2 (BioGRID) [PMID 33961781]; SPRY1 (BioGRID) [PMID 34407391]; SQLE (BioGRID) [PMID 32614325]; SRPRB (BioGRID) [PMID 21343306]; STMN2 (BioGRID) [PMID 33961781]; SVIP (BioGRID) [PMID 17872946]; SYVN1 (BioGRID) [PMID 19828134, 21832065, 26424800, 35961308]; TAP2 (BioGRID) [PMID 35961308]; TCP1 (BioGRID) [PMID 21343306]; THEM6 (BioGRID) [PMID 32614325]; TIMM50 (BioGRID) [PMID 21343306]; TLCD3A (BioGRID) [PMID 33961781]; TMCO1 (BioGRID) [PMID 35121659]; TMEM165 (BioGRID) [PMID 32614325]; TMEM41B (BioGRID) [PMID 30352685]; TMUB1 (IntAct/BioGRID) [PMID 21343306, 22119785, 35961308]; TOM1L1 (IntAct/BioGRID) [PMID 21900206]; TPTE (IntAct/BioGRID) [PMID 28330616, 28675297]; TRIM25 (BioGRID) [PMID 24810856].
AMFR interacts with TRIM28 (BioGRID) [PMID 21343306]; TRIM67 (BioGRID) [PMID 36215168]; TXN (BioGRID) [PMID 33241194]; UBA52 (DIP) [PMID 16407162, 23123110]; UBAC2 (IntAct/BioGRID) [PMID 22119785, 26424800, 31073040, 32614325]; UBB (DIP) [PMID 16407162, 23123110]; UBC (IntAct/DIP/BioGRID) [PMID 11724934, 12847084, 15331598, 16407162, 16868077, 18216283 and 7 more]; UBE2D1 (IntAct/BioGRID) [PMID 19549727, 19690564, 24810856]; UBE2D2 (IntAct/BioGRID/HPRD) [PMID 11724934, 19549727, 19690564, 29643511, 31061093]; UBE2D3 (IntAct/BioGRID) [PMID 19549727, 19690564]; UBE2D4 (IntAct/BioGRID) [PMID 19549727, 19690564]; UBE2G1 (BioGRID) [PMID 12847084, 19560420, 19661182, 21209460, 22101235, 25451919 and 1 more]; UBE2G2 (IntAct/DIP/BioGRID/HPRD) [PMID 11724934, 16407162, 16462746, 17310145, 17353931, 17681147 and 15 more]; UBE2K (BioGRID) [PMID 16868077]; UBE2N (IntAct/BioGRID) [PMID 19549727, 19690564]; UBE2T (IntAct/BioGRID) [PMID 19690564]; UBE2W (IntAct/BioGRID) [PMID 19549727, 19690564]; UBL4A (BioGRID) [PMID 21636303, 24424410]; UBXN1 (IntAct/BioGRID) [PMID 18775313]; UBXN4 (BioGRID) [PMID 16968747]; UBXN7 (IntAct/BioGRID) [PMID 18775313]; UFD1 (BioGRID) [PMID 17681147, 32614325]; USP13 (BioGRID) [PMID 24424410]; USP34 (BioGRID) [PMID 30585151]; VCP (IntAct/DIP/BioGRID/HPRD) [PMID 15331598, 16186510, 16275660, 16407162, 16987818, 17311810 and 20 more].
AMFR interacts with VTCN1 (BioGRID) [PMID 32938586]; WDR20 (BioGRID) [PMID 29655804]; WIPI1 (BioGRID) [PMID 33499712]; YOD1 (BioGRID) [PMID 24068323]; ZDHHC12 (BioGRID) [PMID 33961781]; ZNRF4 (IntAct/BioGRID) [PMID 28514442, 33961781].
AMFR is in a complex with BAG6 (CORUM) [PMID 23665563]; DERL1 (CORUM) [PMID 17872946]; ERLIN2 (CORUM) [PMID 21343306]; FAF2 (CORUM) [PMID 23665563]; INSIG1 (CORUM) [PMID 25526307]; STING1 (CORUM) [PMID 25526307]; TMUB1 (CORUM) [PMID 21343306]; VCP (IntAct/CORUM) [PMID 14681455, 16275660, 17872946, 19818707, 28819009, 35386193 and 1 more].